Organism: Mus musculus
Source: TransmiR v3, ChIP-seq

Level 1: binding at a predicted promoter (1):
- mmu-mir-101c

Transcription factor: Tbx4 (T-box 4)
